Set: biomineral tissue development
Species: Homo sapiens
Database: Harmonizome dataset GO Biological Process Annotations 2015
Description: Formation of hard tissues that consist mainly of inorganic compounds, and also contain a small amounts of organic matrices that are believed to play important roles in their formation. (Gene Ontology, GO_0031214)
Link: http://amigo.geneontology.org/amigo/term/GO:0031214
Set type: biological process

Genes (71):
- ALOX15 (arachidonate 15-lipoxygenase)
- ALPL (alkaline phosphatase, biomineralization associated)
- AMBN (ameloblastin)
- AMELX (amelogenin X-linked)
- AMELY (amelogenin Y-linked)
- AMTN (amelotin)
- ANO6 (anoctamin 6)
- ASGR2 (asialoglycoprotein receptor 2)
- ASPN (asporin)
- ATP2B2 (ATPase plasma membrane Ca2+ transporting 2)
- AXIN2 (axin 2)
- BGLAP (bone gamma-carboxyglutamate protein)
- BMP2 (bone morphogenetic protein 2)
- CER1 (cerberus 1, DAN family BMP antagonist)
- CLEC3B (C-type lectin domain family 3 member B)
- CNNM4 (cyclin and CBS domain divalent metal cation transport mediator 4)
- COL1A1 (collagen type I alpha 1 chain)
- CYP27B1 (cytochrome P450 family 27 subfamily B member 1)
- DDR2 (discoidin domain receptor tyrosine kinase 2)
- DMP1 (dentin matrix acidic phosphoprotein 1)
- DSPP (dentin sialophosphoprotein)
- DUOX2 (dual oxidase 2)
- ECM1 (extracellular matrix protein 1)
- EIF2AK3 (eukaryotic translation initiation factor 2 alpha kinase 3)
- ENAM (enamelin)
- ENPP1 (ectonucleotide pyrophosphatase/phosphodiesterase 1)
- ERCC2 (ERCC excision repair 2, TFIIH core complex helicase subunit)
- FAM20A (FAM20A golgi associated secretory pathway pseudokinase)
- FAM20C (FAM20C golgi associated secretory pathway kinase)
- FBXL15 (F-box and leucine rich repeat protein 15)
- FGFR2 (fibroblast growth factor receptor 2)
- FGFR3 (fibroblast growth factor receptor 3)
- GPC3 (glypican 3)
- GPNMB (glycoprotein nmb)
- HTN1 (histatin 1)
- HTN3 (histatin 3)
- IBSP (integrin binding sialoprotein)
- IFITM5 (interferon induced transmembrane protein 5)
- IGF1 (insulin like growth factor 1)
- ITGB1BP1 (integrin subunit beta 1 binding protein 1)
- KLF10 (KLF transcription factor 10)
- LEP (leptin)
- LGR4 (leucine rich repeat containing G protein-coupled receptor 4)
- MEPE (matrix extracellular phosphoglycoprotein)
- MINPP1 (multiple inositol-polyphosphate phosphatase 1)
- MMP13 (matrix metallopeptidase 13)
- MSX2 (msh homeobox 2)
- MTSS1 (MTSS I-BAR domain containing 1)
- NECTIN1 (nectin cell adhesion molecule 1)
- ODAM (odontogenic, ameloblast associated)
- OTOP1 (otopetrin 1)
- PHEX (phosphate regulating endopeptidase X-linked)
- PHOSPHO1 (phosphoethanolamine/phosphocholine phosphatase 1)
- PKDCC (protein kinase domain containing, cytoplasmic)
- PPARA (peroxisome proliferator activated receptor alpha)
- PTGS2 (prostaglandin-endoperoxide synthase 2)
- PTH1R (parathyroid hormone 1 receptor)
- PTN (pleiotrophin)
- RSPO2 (R-spondin 2)
- SACK1H (scaffolding CK1 anchoring protein H)
- SBDS (SBDS ribosome maturation factor)
- SBNO2 (strawberry notch homolog 2)
- SPP1 (secreted phosphoprotein 1)
- SRGN (serglycin)
- STATH (statherin)
- TBX1 (T-box transcription factor 1)
- TCF7L2 (transcription factor 7 like 2)
- TFIP11 (tuftelin interacting protein 11)
- TUFT1 (tuftelin 1)
- WNT11 (Wnt family member 11)
- ZBTB40 (zinc finger and BTB domain containing 40)
